# TE10

Organism: Homo sapiens
Source: Harmonizome dataset CCLE Cell Line Gene CNV Profiles
Set type: cell line
Association: gene-cell line associations by copy number variation of gene across cell lines
Measurement: copy number variation by microarray

A immortal human esophagus-derived cell line cell that has the characteristics: Human cell line derived from esophageal cancer. Highly differentiated squamous cell carcinoma. TKG0261(Deposited from Tohoku Univ.). (Cell Line Ontology, CLO_0051372)

High copy number (1706):
SNORA81 CTRB1 SNORA4 TBCCD1 UTS2B RFC4 TMEM207 SNORA63 LOC253573 AHSG P3H2 MIR944 RTP1 CRYGS GMNC DNAJB11 FETUB ADIPOQ KNG1 MIR1248 ADIPOQ-AS1 EIF4A2 CLDN1 RPL39L OSTN
SNORD2 CLDN16 TRIM51HP TRIM48 LPP-AS2 FLJ42393 TPRG1-AS2 TPRG1 CLEC18C SHANK3 RTP4 SST MASP1 RTP2 BCL6 LOC100131635 OR11H2 TRA2B NMRAL2P ETV5 IGF2BP2-AS1 DGKG MAP3K13 EHHADH-AS1 EHHADH
OR4K1 OR4K5 OR4M1 OR4Q3 OR4K2 OR4N2 SNAR-I MCCC1 B3GNT5 DCUN1D1 LAMP3 SNHG33 MCF2L2 KLHL6 MAPK8IP2 ARSA STX19 TBC1D28 SENP2 IGF2BP2 TMEM41A LIPH CCDC144BP FAM106A USP32P2
HDAC10 MAPK11 MAPK12 PLXNB2 DENND6B PPP6R2 ATP11B ADAM6 TUBGCP6 SELENOO OR4K15 PDXDC2P-NPIPB14P MIR1972-2 MIR1972-1 LPP ELK2AP IL1RAP KRT16P3 KLHL13 HRG SNORD66 MAGEF1 CHRD THPO CLCN2
FAM131A POLR2H EPHB3 ALG3 VWA5B2 MIR1224 DVL3 CAMK2N2 ABCF3 PSMD2 ABCC5-AS1 EIF4G1 HTR3D AP2M1 ECE2 EIF2B5 ABCC5 HTR3E ARL13B EFCAB6-AS1 MPPED1 MCAT BIK TTLL12 TSPO
TTLL1 RAC2 SSTR3 IL2RB C1QTNF6 CACNG2 TMPRSS6 LINC00898 IFT27 CSF2RB NCF4 PVALB FOXRED2 EIF3D TXN2 CYTH4 KLHDC7B SYCE3 SBF1 TYMP ADM2 NCAPH2 SCO2 LMF2 MIOX
OR10G3 SALL2 AP1G2 JPH4 OR10G2 OR4E2 DHRS2 SNORD127 FKBP3 KLHL28 PRPF39 MIS18BP1 FANCM TOGARAM1 FLJ46066 SOX2 SOX2-OT RABL2B ACR PANX2 TRABD EFCAB6 MIR3201 METTL3 CHKB
CHKB-DT HTR3C C3orf70 VPS8 MIR4535 DORIP1 SEL1L SNORA79 SULT4A1 GTF2A1 SACK1F LOC100130899 PACSIN2 CDPF1 GRAP2 PRR34-AS1 PRR34 TNRC6B NRL DHRS4L1 CPNE6 CARMIL3 FITM1 DCAF11 EMC9
PSME2 PSME1 PCK2 RNF31 CHMP4A NEDD8 NEDD8-MDP1 REC8 TM9SF1 IPO4 TGM1 GMPR2 TSSK4 MDP1 TINF2 IRF9 DHRS4-AS1 APOL2 RPL23AP82 DHRS4L2 PTGER2 APOL5 MIR33A LL22NC01-81G9.3 CIMIP4
TST MPST KCTD17 MIR3909 TOM1 RASD2 HMGXB4 MB DLGAP5 LGALS3 BCHE ISX CEBPE C14orf119 RPGRIP1 RAB2B TOX4 SNORD8 SUPT16H SNORD9 CHD8 LINC00641 PTGDR MIR208B ZFHX2
THTPA NGDN PIK3CA LINC00221 RPL10L FERMT2 GNPNAT1 ERO1A PSMC6 STYX OR5AU1 TMEM253 ZNF219 LOC284933 TXNDC16 GPR137C ADSL CEP128 DIO2 GRAMD4 DAD1 FBXW10 TVP23B TRIM16L FOXO3B
ZNF286B DIO2-AS1 SERTAD4BP STON2 MAP6D1 PARL CHADL NUP50-DT SCUBE1 APOL4 PROS1 KIAA0930 MIR1249 UPK3A HIF1A-AS2 ELFN2 SIRAL2 RIBC2 SMC1B FBLN1 SNAPC1 ATP5MGL RNU12 ARFGAP3 CYB5R3
POLDIP3 FSCB HNRNPC MIR4762 WNT7B LOC730668 PKDREJ GTSE1-DT TTC38 TRMU GTSE1 LINC00899 MIR3619 CELSR1 PHF21B CMA1 CBLN3 RIPK3 NFATC4 KHNYN SDR39U1 NYNRIN ADCY4 RABGGTA LTB4R
NOP9 CIDEB LTB4R2 DHRS1 APOL6 LINC01310 APOL1 NOL12 DHRS4 CNIH1 CGRRF1 GMFB CDKN3 MIR4308 WDHD1 SOCS4 MAPK1IP1L SAMD4A GCH1 NID2 PHETA2 NAGA MCHR1 OXA1L KTN1
KTN1-AS1 HMOX1 DDHD1 LINC00520 RPL13AP3 TBPL2 ATG14 FBXO34 SMDT1 NDUFA6 MIRLET7B MIR4763 MIR5580 MIR4707 RBM23 C14orf93 HAUS4 PRMT5 AJUBA PSMB5 CDH24 PSMB11 REM2 ACIN1 MMP14
LRP10 MRPL52 SLC7A8 SLIRP SLIRP-OT1 SLC7A7 MIRLET7A3 ALKBH1 ADCK1 BCL2L2 PPP1R3E PABPN1 BCL2L2-PABPN1 MIR208A SLC22A17 IL25 CMTM5 EFS MYH6 HOMEZ A4GALT RBFOX2 MYH9 TNFRSF13C SHISA8
HIF1A ZDHHC22 CIPC IRF2BPL MOV10L1 MLC1 RNASE7 RNASE8 ARHGEF40 SLC39A2 METTL17 TPPP2 NDRG2 RNASE13 OR4K13 RNASE2 ABHD4 PRKCH CERK MIR548Y SYT16 NUP50 MIR1281 GSTZ1 NOXRED1
TMED8 VIPAS39 AHSA1 ISM2 YEATS2 KLHL24 L3MBTL2 TMEM260 OTX2 PEX5L OTX2-AS1 MFN1 GNB4 ZNF639 KCNMB3 USP13 MRPL47 NDUFB5 ACTL6A OR11H12 AP5M1 PELI2 SAMD15 CTSG GZMH
ENTHD1 PDGFB CCDC134 SH3BP1 CDC42EP1 LGALS2 OR4K17 ATXN10 PDXP FRMD6-AS1 MIR659 MIR658 POMT2 MIR1260A NGB ANKRD54 GALR3 H1-0 GCAT TMEM63C TRIOBP ZBED4 LINC00226 GZMB ZMAT3
ATF4 RPS19BP1 MIEF1 CACNA1I OR4K14 RTRAF LGALS1 MFNG CARD10 SNORD43 RPL3 SNORD83A SNORD83B SNORD139 FLRT2 SEPTIN3 ST13 MIR4766 WBP2NL DNAJB7 TTC14 CCDC39 KIAA0586 L3HYPDH GPR135
DACT1 TIMM9 TOMM20L CENPM JKAMP SMIM45 PSMA3 ARID4A PSMA3-AS1 NRXN3 DAAM1 BMP4 DHRS7 PCNX4 PPM1A PPARA MIRLET7BHG RANGAP1 MYH7 NFAM1 MCM5 RNASE1 OR6S1 RNASE6 EDDM3B
EDDM3A ANG OGFRP1 OR6C1 SLC10A1 NRCAM LINC03033 CIMAP1B LOC90834 BRD1 DSG3 MIR4706 LOC100506321 IL17REL GARIN2 CCDC196 CCDC198 NAA30 OR4A15 RNASE9 RNASE12 RNASE11 MIR3165 LRTOMT CDRT4
TVP23C TVP23C-CDRT4 TBC1D26 CDRT15P2 TBC1D22A MIR4708 EXOC5 FUT8-AS1 PPP1R13B-DT KIF26A TDRD9 ASPG MIR203A MIR203B RD3L ATP5MJ KCNK10 SPATA7 HISLA GPR65 LINC00648 FUT8 EIF3L CHURC1 GPX2
RAB15 PLEKHG3 SPTB SPTLC2 ABCC6P1 C22orf46P TOB2 PHF5A DSG4 CBX7 RBX1 EVL DEGS2 BEGAIN WDR25 SLC25A47 MIR345 WARS1 SLC25A29 YY1 DNAJC19 FXR1 LOC100506472 TAB1 MGAT3
GGA1 SYNGR1 XPNPEP3 ABHD12B TMX1 PYGL DMAC2L CDKL1 ATL1 MAP4K5 SETD3 CCDC85C SAV1 CCNK NIN SREBF2 EIF2S1 PLEK2 APOBEC3H ATP6V1D APOBEC3G APOBEC3F TMEM229B HHIPL1 MED9
RASD1 CSDC2 PMM1 POLR3H PEMT ACO2 RRP7BP TEF ZNF839 APOBEC3C TTC8 APOBEC3D LINC00640 SIX1 SIX6 C14orf39 SIX4 TRMT5 MNAT1 CDC50B CCDC175 MRTFA ACTR10 SLC25A17 ZNF410
ENTPD5 FAM161B MIR33B SREBF1 SMCR5 RPPH1 PARP2 TCF20 TTC9 ADAM20 MED6 ADAM20P1 ADAM21 MAP3K9 SYNJ2BP ADAM21P1 COX16 SYNJ2BP-COX16 SLC8A3 OR4C15 OR4C16 MIR4505 SNORD126 TTC5 CCNB1IP1
SMOC1 OR11G2 MIR4534 SOX10 POLR2F FRMD6-AS2 FRMD6 OR11H4 OR11H6 RNASE10 PNP RAI1 CCDC177 ACOT6 SLC38A6 SNW1 ACOT4 GPHN MEIS3P1 MIR4731 LOC100289511 SRSF5 GALC PNMA1 FNTB
MAX CHURC1-FNTB AKAP5 ZBTB25 ZBTB1 TEX21P HSPA2 PPP1R36 MTHFD1 OR4A16 ZC2HC1C EIF2B2 MLH3 VSX2 PGF VRTN ABCD4 SYNDIG1L MIR4709 NPC2 RPS6KL1 ISCA2 DLST PROX2 FCF1
AREL1 LTBP2 PIM3 CRELD2 DNAL1 VTI1B RDH11 LINC01588 RDH12 LINC01599 VCPKMT POLE2 ARF6 NUMA1 RNF121 IL18BP MIR1288 LRR1 RPS29 RPL36AL MGAT2 DNAAF2 KRT17P5 LINC01148 TEKT3
WDR89 NEMF KLHDC2 KLHDC1 PPP1R13B XRCC3 CDC42BPB TRAF3 ZFYVE21 BAG5 TRIM9 PIP4P1 APEX1 KLHL33 OSGEP CKB TRMT61A AMN OR4N5 FBXW10B KLC1 EIF5 SNORA28 COA8 EXOC3L4
TNFAIP2 LINC00605 TEP1 LINC02914 PTGR2 WDR20 RHOJ MOK TRIM16 GPHB5 SNU13 ZNF286A EVPLL ZC3H14 MIR409 MIR485 MIR154 MIR134 MIR770 MIR410 MIR668 MIR369 MIR541 MIR412 MIR496
MIR382 MIR323B MIR656 MIR655 MEG3 MEG9 MIR487A MIR377 MIR1185-2 MIR376A2 MIR376A1 LINC00523 MIR1193 MIR1197 MIR376C MIR376B MIR379 SNORD114-31 SNORD114-30 SNORD114-20 SNORD114-1 SNORD114-6 SNORD114-5 SNORD114-4 MIR494
MIR337 MIR136 MIR665 SNORD113-1 MIR889 MIR411 SNORD114-14 MIR539 MIR493 MIR495 MIR300 MIR381 MIR380 MIR323A MIR2392 MIR654 MEG8 MIR543 MIR758 MIR1185-1 MIR487B SNORD114-22 SNORD114-23 SNORD114-21 SNORD114-26
SNORD114-27 SNORD114-24 SNORD114-25 SNORD114-28 SNORD114-29 MIR299 DLK1 MIR433 MIR432 MIR431 SNORD113-9 SNORD113-4 SNORD113-5 SNORD113-6 SNORD113-7 SNORD113-2 RTL1 MIR329-2 MIR329-1 SNORD114-8 MIR127 SNORD114-9 SNORD114-3 SNORD114-2 SNORD114-7
SNORD114-19 SNORD114-18 SNORD114-13 SNORD114-12 SNORD114-11 SNORD114-10 SNORD114-17 SNORD114-16 SNORD114-15 EP300 MDGA2 CYP46A1 XRCC6 DESI1 OR4L1 L2HGDH SGPP1 SYNE2 RCOR1 TECPR2 CINP MIR4309 ANKRD9 PIGH ZFYVE26
PALS1 ARG2 PLEKHH1 NT5M PLD6 FLCN COPS3 MPRIP STXBP6 SOS2 KCNMB2 TSHR CLBA1 CDCA4 MIEF2 SHMT1 SMCR8 MYO15A DRC3 LLGL1 DRG2 FLII ATPAF2 ALKBH5 TOM1L2
GID4 TOP3A MEI1 NUDT14 EML5 RTN1 ITPK1-AS1 LGMN GOLGA5 CHGA LYSET MOAP1 BBOF1 ALDH6A1 UBR7 GON7 ERH BTBD7 COX8C GALNT16 DCAF5 TUNAR GSC VRK1 BDKRB1
GLRX5 SCARNA13 SNHG10 C14orf132 BDKRB2 ATG2B LINC01550 TCL6 TCL1B TCL1A GSKIP SYNE3 SLC39A9 ZC3H7B PAPOLA AK7 ESR2 DICER1 MIR3173 DICER1-AS1 CYP2D6 CYP2D7 NDUFA6-DT C22orf23 PLD4
AHNAK2 SUSD6 CPSF2 ATXN3 NDUFB1 CBX6 NPTXR DNAL4 FAM227A CBY1 SUN2 TOMM22 JOSD1 GTPBP1 ACYP1 YLPM1 LOC145474 SNORD56B PCNX1 TTC19 ZSWIM7 UBB CENPV ZNF287 ADORA2B
FAM241A ZNF624 ALG12 PIGL NCOR1 EML1 LOC100129216 PMP22 RIOX1 DEFB108B FAM86C1P RNASE4 MARK3 ERG28 PPP2R5E HSP90AA1 MIR1247 DIO3 DIO3OS LGALS9C PTPN21 ARMH4 MICALL1 PRIMA1 SERPINA3
SERPINA4 SERPINA5 SERPINA13P SERPINA11 NEK9 LOC642426 VASH1 LRRC74A ANGEL1 ESRRB MAFF ACTN1 LINC00239 MIDEAS MIR4710 GPR132 BTBD6 CEP170B VESTAR INF2 ADSS1 ZBTB42 AKT1 SIVA1 GRID2
SLC35F4 RIN3 JAG2 SLC24A4 ITPK1 EXD2 ZFP36L1 KDELR3 KCNJ4 PLEKHD1 DMC1 CLMN SLC16A8 TNFRSF13B PICK1 DDX17 FOXN3-AS1 FOXN3-AS2 ASB2 DDX24 OTUB2 FAM181A FAM181A-AS1 CCDC197 IFI27
IFI27L1 IFI27L2 PPP4R4 SERPINA10 SERPINA6 SERPINA1 PPP2R5C BAIAP2L2 ACOT2 ZFYVE1 DCAF4 RBM25 SNORD65 TRPV2 SNORD49B SNORD49A SNHG29 LRRC75A CRIP1 CRIP2 TEDC1 SERPINA12 SIPA1L1 KRT16P2 LOC100133315
SERPINA9 OR11H1 TTLL5 BATF FLVCR2 IFT43 GPATCH2L TGFB3 GNG2 PACS2 MTA1 BRF1 C14orf180 TMEM179 TMED10 LINC01220 FOS TMEM184B PAPLN CDRT15L2 CSNK1E NUMB JDP2 TRIP11 CATSPERB
NOVA1 MIR4307 CDH8 PSEN1 RAD51B LINC00645 FGF10 FBLN5 TC2N RWDD1 CALHM5 CALHM6 CALHM4 TRAPPC3L KPNA5 FAM162B ZUP1 RSPH4A TSPYL1 DSE KRTAP9-3 TEX22 TSPYL4 EFCAB11 ASF1A
MIR548B MCM9 SEC23A MIA2 GEMIN2 LOC100288846 TRAPPC6B PNN TMEM121 CDRT7 FBXO33 OR5L2 OR5D13 OR5D14 OR5L1 OR5D18 VGLL2 RFX6 GPRC6A COQ6 COL10A1 TPI1P3 DPF3 PPP4R3A LOC285762
LRFN5 FAM184A NATD1 TMEM11 NUS1 FAM27E5 USP22 IGHMBP2 NT5DC1 GUCY2F NXT2 SNORD96B MIR3978 UNC79 TRPC5 TRPC5OS MAN1A1 FRK CCDC144NL TDP1 CCDC88C GPR68 ROS1 LINC00639 DYNC1H1
FOXG1 PSMC1 NRDE2 LOC100129345 MIR5586 LGALS9B RPS6KA5 DHRS7B DGLUCY SNORA11B OR5T2 OR5J2 LINC00642 PSMD10 DCX KCNE5 CRIPTO3 CAPN6 TMEM164 ACSL4 LINC01551 KCNJ12 KCNJ18 ALG13 MIR1911
MIR1298 LOC100287632 KCNK13 RGS6 GOPC DCBLD1 MAP2K3 PTK2 CLEC14A SSTR1 MRGPRD OR5D16 BRD7P3 CUL4B SNTB2 COCH LOC100506071 SLC35F1 RNASE3 RNASE2CP UTP4 TSC22D3 VSIG1 ATG4A COL4A6
CHRDL1 RTL9 SCFD1 G2E3 CT83 SNORA35 MIR1912 MIR764 MIR1264 AMOT SLC6A14 MIR4329 SPANXA2-OT1 MIR140 CMTR2 CDH11 CT47A7 CT47A4 CT47A3 CT47A2 CT47A1 CT47A9 CT47A8 GLUD2 CT47B1
CT47A6 CT47A5 CT47A12 CT47A11 CT47A10 TMEM255A ZBTB33 RHOXF1 NKAPP1 ATP1B4 MCTS1 C1GALT1C1 VPS4A TMED6 NIP7 COG8 PDF HECTD1 AP4S1 STRN3 MIR624 CEP85L LOC100506804 COX7A2 CDC50A
KRTAP4-7 TERF2 POTEG SLC25A21-AS1 CYB5B FBXL9P TMEM208 MIR448 CHST4 ZNF19 TAT OR5AS1 OR8H3 TRIM51 PMFBP1 OR8J3 OR8K5 CALM1 IRS4 MID2 AMMECR1 LINC00922 MARVELD3 MIR4503 ZNF821
IST1 ATXN1L SNORA70D PHLPP2 DHODH PKD1L3 SNORD71 SERTM2 AGTR2 AP1G1 SERPINB3 MRGPRF ENKD1 C16orf86 GFOD2 KRTAP5-10 KRTAP5-9 ZFP90 SLC12A4 DPEP3 DDX28 DPEP2 CTRL CDH3 CALB2
PLN GPR33 DTD2 WWP2 CCDC144CP LAMP2 MIR1538 KRTAP5-11 HSF4 MATCAP1 NOL3 FBXL8 EXOC3L1 TRADD B3GNT9 ELMO3 E2F4 MIR328 PHAF1 OR5I1 OR10AG1 CES4A ZNF23 CES2 EGLN3
CES3 PDP2 CA7 CIAO2B TTC7B OR5W2 CDH16 RRAD OR8H2 OR8I2 CHTF8 HAS3 HP HPR OR7E5P OR5F1 TXNL4B DHX38 TEX13B TANGO6 CDH1 POTEM NQO1 NOB1 LHFPL1
PRKD1 FOXA1 NFAT5 SENP6 AGRP RIPOR1 ACD PARD6A CARMIL2 CTCF THAP11 DUS2 EDC4 NRN1L NUTF2 PSKH1 PSMB10 LCAT CENPT TSNAXIP1 MIR3680-1 MIR3680-2 HEATR5A MTMR3 SLC7A6OS
PLA2G15 SMPD3 SLC7A6 NFATC3 PRMT7 ESRP2 FILIP1 PLS3 CBFB FHOD1 SLC9A5 PLEKHG4 NAE1 CDH5 LINC00920 SPTSSA MIPOL1 PRPS1 PAK3 HSD11B2 TK2 RANBP10 LINC02693 BEAN1 CFL2
BAZ1A SPECC1 IGBP1P1 AKAP10 PDHA2 CMTM2 CMTM3 CKLF CMTM1 CKLF-CMTM1 HPGDS ARHGAP5-AS1 PAX9 COL4A5 RTL4 KCTD19 TPPP3 ZDHHC1 ATP6V0D1 CLEC18A ALDH3A1 EAPP TERB1 PSMA6 PPP2R3C
FAM177A1 PRORP INSM2 NFKBIA AKAP6 BRMS1L PTCSC3 ARHGAP5 RALGAPA1 BIRC6 NKX2-8 NKX2-1 FCSK NUBPL MTSS2 TPTE NR3C2 LRRC36 SLC47A2 ALDH3A2 ULK2 ACP7 SNX6 FAM106C CMTM4
DYNC1LI2 ZCCHC12 HTR2C MAGEL2 DDX19A ST3GAL2 SFTA3 MBIP VAC14-AS1 EHBP1 PDLIM5 IL34 VAC14 USP32P1 TPCN2 LUZP4 RBMXL3 ZBTB20 LOC100289656 PDCD6IPP2 BCL11B DOCK11 WHAMMP2 SPAG16 LONRF3
CCDC144A LOC400927 LOC100506083 NDN DDX19B AARS1 ANO1 NPAS3 EXOSC6 IL13RA1 SRP54 WDR44 MIR1277 CBLIF OR4D11 OR4D9 OR4D10 LINC00879 LRCH2 IL13RA2 OR5A2 OR5AN1 MS4A2 OOSP2 MS4A3
PGRMC1 MKRN3 MIR4508 MRPL16 TCN1 OR5A1 OR10V2P OR4D6 BMPR1B CYFIP1 SLC25A5-AS1 SLC25A5 SEPTIN6 NKRF STX3 MIR3162 ZFHX3 OR10V1 MPEG1 DTX4 FAM111A OR5M10 MS4A6A FAM111B KIAA1210
SMG1P7 OR5M11 PURPL SLC25A21 FGF4 FGF3 UNC5C SNORD111 SNORD111B COG4 SF3B3 SERPINB2 STEEP1 UBE2A MIR766 TXNRD2 OR6Q1 OSBP PATL1 MIR302F LOC100506172 TUBGCP5 GLYATL1 MIR558 OR5M1
OR5M8 HCCAT5 LOC283683 NIPA2 PTGER4 OR9I1 OR9Q2 CDH9 SOWAHD RPL39 SNORA69 UPF3B NDUFA1 RNF113A PSMD7 BTBD18 SELENOH MROH2B CISD2 TTC33 RPL37 LOC100506548 SNORD72 CARD6 PRKAA1
UBE2D3 GOLGA8A HERC2P9 P2RX3 OR5B17 OR5B3 OR5B2 OR5B12 OR5B21 SLC43A1 RTN4RL2 OR5AP2 OR5AR1 OR9G1 OR9G9 OR9Q1 PRG2 APLNR NIPA1 PATJ OR10W1 GLYATL2 SSRP1 CNOT12 GLYAT
SLC25A43 CNTF OR1S1 OR1S2 ZFP91 OR10Q1 ZFP91-CNTF SERPINB7 TIMM10 OR5M9 OR5M3 SLC9B1 C7 DSC1 MYEOV NFKB1 OR8U3 SLC9B2 COMT PLCXD3 CTNND1 OR9G4 PRG3 EFR3A LOC340107
BDH2 NSUN3 LPXN DDIT4L SLC43A3 DHFR2 LRRC55 MED19 TMX2 ZDHHC5 WHAMMP3 UBE2L6 SMTNL1 EMCN CLP1 SERPING1 OR8J1 SERPINB11 OR8K1 OR8U1 OC90 HHLA1 DSC2 UGT8 MIR577
GDNF NDST4 SHANK2-AS1 H2AZ1 LOC256880 DSG1

Low copy number (417):
MYT1L, LAMB3, ACAP2, PLAUR, LINC00630, MEGF8, KCNH1, ZNF14, MAN2B2, NCS1, LOC100505776, PAK2, TRPC2, ASB9, ABCB11, RBP3, PLGRKT, SAXO1, SRP19, MIR4260, GRHL2, CD34, MIR205HG, MIR205, XRCC1,
NHSL1, BAALC, UNC5B, GPM6B, FAM110B, BAALC-AS1, CARD19, FARP2, ARHGAP8, KCTD3, PTGER3, SPPL2C, MAPT-AS1, COX19, LYPLAL1, TGFB2-AS1, LINC00210, RRP15, PCDH9-AS2, REEP5, LINC00467, RCOR3, TRAF5, ZNF827, TRAF3IP3,
C1orf74, IRF6, HSD11B1, G0S2, SERTAD4-AS1, SERTAD4, SYT14, PTPRD, BATF3, NEK2, RPS6KC1, TATDN3, FLVCR1, FLVCR1-DT, ANGEL2, VASH2, ASAP2, H2BW1, RD3, NENF, PACC1, PPP2R5A, SNORA16B, GARIN4, ATF3,
MIR3122, DTL, MIR1260B, INTS7, KCNB2, CCL13, CAMK1G, TGFB2, TNS2, XXYLT1, COL18A1-AS1, DGKI, LINC00658, UTP25, PROX1, LINC00538, SLC30A1, NSL1, MIR29C, MIR29B2, LOC148696, CACNA2D4, VPS26B, JAM3, ACAD8,
THYN1, SPATA19, LYPLAL1-AS1, CARHSP1, MRPL23-AS1, H19, MIR675, B3GAT1, KPLCE, DIP2A, SERPINA7, CENPF, SPDYC, DLGAP4, LPGAT1, NCAPD3, KIRREL1, ASB13, GLB1L3, PLA2G6, GUCY1B2, ERG, SMYD2, GPR137B, PLA2G4E,
LRRTM3, SHB, MIR4697, IGSF9B, EPHA5, STK32B, ATP8A2, PLXNA2, CLCN4, KCNK2, SLC1A7, PCDH11X, MAGEA6, GLB1L2, GPR39, STARD13, KCNMA1, FRMPD4, GMEB2, LIG1, B3GAT1-DT, COL18A1, CD46, LOC100128239, LOC150776,
ADAM12, BANP, SLC39A11, SPATA17, S100B, ABCA4, COL15A1, NIBAN1, TLR8-AS1, TLR8, KRTAP2-1, CAMK1D, HOMER2, REG1A, CALHM2, GCLC, CR1L, DOCK8, SV2C, CHAT, CYP2E1, LINC02880, MAML2, PDCD11, COLEC12,
SYTL5, TXLNB, OCA2, OR2T34, RAB28, CHST11, ESRRG, PRMT2, SMYD3, ALOX5AP, RAB9BP1, PTPN14, OR4C45, HHAT, DOCK4, GFUS, MTAP, CD300C, LARGE1, MIR3667HG, KCNH5, SYN3, CES1, RRAGA, MSRA,
ADK, USH2A, PFKFB3, SCARNA8, RPS6, MIR5007, PLIN2, SPRYD3, THSD7A, SSTR2, HAUS6, COG1, VCF1, SPATA45, LIPC, ITPRIP, MARCHF8, DENND4C, CPSF4L, MTNAP1, MIR101-2, JTB, SLC39A1, CRTC2, RPS27,
RAB13, CREB3L4, LINC01132, LTAP1, ACER2, NTM, MIR190B, CFAP141, MIR3152, S100A5, S100A6, CHTOP, S100A13, S100A14, S100A16, S100A1, ILF2, NPR1, SNAPC3, S100A2, S100A4, S100A3, ASTN2, MIR5692A1, LINC01354,
DENND4B, GATAD2B, SLC27A3, COA6, IRF2BP2, HAX1, TPM3, ETV3, CYCSP52, ETV3L, SH2D2A, INSRR, ERO1B, ISG20L2, METTL25B, CRABP2, MRPL24, IL6R, CDC42EP4, PRCC, HDGF, SPRR2G, SPRR2F, SPRR2C, PLPP6,
S100A7, S100A7P3, FCRL4, LELP1, PRR9, PCDH17, S100A7A, S100A8, S100A12, LORICRIN, PRR20A, PRR20B, PRR20C, PRR20D, PRR20E, PGLYRP3, PGLYRP4, ST6GAL1, MIR4671, SLIT2, PCDH15, CER1, LINC00184, GSG1L, SPRR3,
LINC01235, SPRR1A, SPRR4, UBAP2L, AQP10, ATP8B2, LCE6A, SMCP, IVL, NUP210L, FCRL1, FCRL2, FCRL3, CD5L, MIR765, LRRC71, LCE1B, LCE1A, HEATR1, LGALS8-AS1, EDARADD, ARHGEF11, GLIS3-AS1, BCAN, NES,
RBM34, CDC37L1, FCRL5, SPRR2D, SPRR1B, SPRR2E, SPRR2A, SPRR2B, SNAPIN, MIR9-1HG, MIR9-1, SYK, BGLAP, MIR4753, GPATCH4, TTC24, NAXE, LGALS8, ZDHHC21, NTRK1, PEAR1, HAPLN2, PSIP1, MIR1537, RHBG,
TSACC, PAQR6, IQSEC3, MAP10, SMG5, TMEM79, VHLL, GLMP, NID1, MPDZ, B3GALNT2, PMF1-BGLAP, PMF1, MEF2D, CHRNB2, ACYP2, IQGAP3, MTR, LYST, LCE1F, SPATA6L, TTC39B, KPRP, CCT3, NTPCR,
APBA1, KRTCAP2, TBCE, MUC1, THBS3, MIR92B, MTX1, TRIM46, FOXN3, GGPS1, ARID4B, SHE, LOC389705, UBE2Q1, TDRD10, PMVK, CKS1B, MIR4258, GNG4, MIR4427, PYGO2, SHC1, PBXIP1, KCNK1, MAP3K21,
ZBTB7B, EFNA3, LOC100505666, EFNA4, DCST1, ADAM15, LINC00583, DCST2, TARBP1, FOXD4, KRT84, DMAC1, PUM3, KCNV2, VLDLR, EFNA1, TYRP1
